Organism: Mus musculus
Source: Alliance of Genome Resources curated wild-type expression
Aspect: anatomical structure

Genes expressed here (13):
- Cntn2 (contactin 2): (TS17, immunohistochemistry) PMID:40580015
- Tubb3 (tubulin, beta 3 class III): (TS17, immunohistochemistry) PMID:17880938; (TS18, immunohistochemistry) PMID:23862023
- Nr2c1 (nuclear receptor subfamily 2, group C, member 1): (TS17, immunohistochemistry) PMID:26712358
- Stmn2 (stathmin-like 2): (TS17, RNA in situ) PMID:17880938
- Plp1 (proteolipid protein (myelin) 1): (TS20, RNA in situ) PMID:7869079
- Ncam1 (neural cell adhesion molecule 1): (TS19, RNA in situ) PMID:17880938; (TS20, immunohistochemistry) PMID:20723208; 2 more
- Gabra6 (gamma-aminobutyric acid type A receptor subunit alpha 6): (TS20, immunohistochemistry) PMID:16101898
- Lhx2 (LIM homeobox protein 2): (TS17, RNA in situ) PMID:17880938
- Sox10 (SRY (sex determining region Y)-box 10): (TS18, RNA in situ) PMID:23862023
- Gap43 (growth associated protein 43): (TS20, immunohistochemistry) PMID:20723208; (TS19, RNA in situ) PMID:17880938
- Gnrh1 (gonadotropin releasing hormone 1): (TS20, immunohistochemistry) PMID:16101898
- Ncan (neurocan): (TS20, immunohistochemistry) PMID:10861539
- Ebf1 (early B cell factor 1): (TS17, RNA in situ) PMID:17880938

Structure: olfactory migratory mass
Identifier: EMAPA:36697
Parent terms: part of nose
